Oreamnos americanus: curated Gene Ontology annotations
Source: UniProt-GOA
Evidence codes: ISS sequence or structural similarity

mitochondrial inner membrane (cellular component, GO:0005743)
- MT-CYB (Cytochrome b): located in, ISS
